# regulation of dopamine secretion

Organism: Homo sapiens
Source: Harmonizome dataset GO Biological Process Annotations
Set type: biological process
Association: gene-biological process associations from curated gene annotations
Measurement: association by literature curation

Any process that modulates the frequency, rate or extent of the regulated release of dopamine. (Gene Ontology, GO_0014059)

Genes (19):
- GDNF (glial cell derived neurotrophic factor)
- KCNA2 (potassium voltage-gated channel subfamily A member 2)
- DRD3 (dopamine receptor D3)
- HTR6 (5-hydroxytryptamine receptor 6)
- SNCG (synuclein gamma)
- PINK1 (PTEN induced kinase 1)
- NPY2R (neuropeptide Y receptor Y2)
- HTR1B (5-hydroxytryptamine receptor 1B)
- CHRNB2 (cholinergic receptor nicotinic beta 2 subunit)
- CXCL12 (C-X-C motif chemokine ligand 12)
- CNR1 (cannabinoid receptor 1)
- CHRNA6 (cholinergic receptor nicotinic alpha 6 subunit)
- HTR2A (5-hydroxytryptamine receptor 2A)
- DTNBP1 (dystrobrevin binding protein 1)
- CHRNA4 (cholinergic receptor nicotinic alpha 4 subunit)
- DRD2 (dopamine receptor D2)
- C5 (complement C5)
- PRKN (parkin RBR E3 ubiquitin protein ligase)
- SNCA (synuclein alpha)

Link: http://amigo.geneontology.org/amigo/term/GO:0014059
